Sparse hair
Homo sapiens, Enrichr library DisGeNET

Set type: genes associated with a disease
Resource: https://www.disgenet.org

Genes (95):
- PHF6 (PHD finger protein 6)
- LMNA (lamin A/C)
- USB1 (U6 snRNA biogenesis phosphodiesterase 1)
- ERCC8 (ERCC excision repair 8, CSA ubiquitin ligase complex subunit)
- SLC7A7 (solute carrier family 7 member 7)
- PPP1R15B (protein phosphatase 1 regulatory subunit 15B)
- IFT52 (intraflagellar transport 52)
- ATP7A (ATPase copper transporting alpha)
- WRAP53 (WD repeat containing antisense to TP53)
- SKIC3 (SKI3 subunit of superkiller complex)
- ALDH18A1 (aldehyde dehydrogenase 18 family member A1)
- MAP2K1 (mitogen-activated protein kinase kinase 1)
- NECTIN1 (nectin cell adhesion molecule 1)
- POC1A (POC1 centriolar protein A)
- DCAF17 (DDB1 and CUL4 associated factor 17)
- NIPAL4 (NIPA like domain containing 4)
- HPD (4-hydroxyphenylpyruvate dioxygenase)
- GJB6 (gap junction protein beta 6)
- GJB2 (gap junction protein beta 2)
- MAP2K2 (mitogen-activated protein kinase kinase 2)
- DLL4 (delta like canonical Notch ligand 4)
- TINF2 (TERF1 interacting nuclear factor 2)
- IKBKG (inhibitor of nuclear factor kappa B kinase regulatory subunit gamma)
- ALOX12B (arachidonate 12-lipoxygenase, 12R type)
- LIPN (lipase family member N)
- BRF1 (BRF1 general transcription factor IIIB subunit)
- PTDSS1 (phosphatidylserine synthase 1)
- SLC25A24 (solute carrier family 25 member 24)
- PIGL (phosphatidylinositol glycan anchor biosynthesis class L)
- TWIST2 (twist family bHLH transcription factor 2)
- ALOXE3 (arachidonate epidermal lipoxygenase 3)
- SULT2B1 (sulfotransferase family 2B member 1)
- IFT43 (intraflagellar transport 43)
- EZH2 (enhancer of zeste 2 polycomb repressive complex 2 subunit)
- MED25 (mediator complex subunit 25)
- OFD1 (OFD1 centriole and centriolar satellite protein)
- NFKBIA (NFKB inhibitor alpha)
- HRAS (HRas proto-oncogene, GTPase)
- PYCR1 (pyrroline-5-carboxylate reductase 1)
- TGM1 (transglutaminase 1)
- EOGT (EGF domain specific O-linked N-acetylglucosamine transferase)
- PQBP1 (polyglutamine binding protein 1)
- ERCC2 (ERCC excision repair 2, TFIIH core complex helicase subunit)
- RMRP (RNA component of mitochondrial RNA processing endoribonuclease)
- DKC1 (dyskerin pseudouridine synthase 1)
- ERCC6 (ERCC excision repair 6, chromatin remodeling factor)
- TP63 (tumor protein p63)
- RNF113A (ring finger protein 113A)
- SMAD4 (SMAD family member 4)
- TRPS1 (transcriptional repressor GATA binding 1)
- ZMPSTE24 (zinc metallopeptidase STE24)
- SKIC2 (SKI2 subunit of superkiller complex)
- FRMD4A (FERM domain containing 4A)
- RTEL1 (regulator of telomere elongation helicase 1)
- GJA1 (gap junction protein alpha 1)
- EDARADD (EDAR associated via death domain)
- SMARCB1 (SWI/SNF related BAF chromatin remodeling complex subunit B1)
- MED12 (mediator complex subunit 12)
- BRAF (B-Raf proto-oncogene, serine/threonine kinase)
- CBL (Cbl proto-oncogene)
- DOCK6 (dedicator of cytokinesis 6)
- MPLKIP (M-phase specific PLK1 interacting protein)
- PARN (poly(A)-specific ribonuclease)
- KCTD1 (potassium channel tetramerization domain containing 1)
- NOP10 (NOP10 ribonucleoprotein)
- NHP2 (NHP2 ribonucleoprotein)
- MSX1 (msh homeobox 1)
- ESCO2 (establishment of sister chromatid cohesion N-acetyltransferase 2)
- IFT122 (intraflagellar transport 122)
- RECQL4 (RecQ like helicase 4)
- ARHGAP31 (Rho GTPase activating protein 31)
- WDR35 (WD repeat domain 35)
- ABCA12 (ATP binding cassette subfamily A member 12)
- KRAS (KRas proto-oncogene, GTPase)
- WNT10A (Wnt family member 10A)
- CTC1 (CST telomere replication complex component 1)
- TERT (telomerase reverse transcriptase)
- ATP6V0A2 (ATPase H+ transporting V0 subunit a2)
- RBPJ (recombination signal binding protein for immunoglobulin kappa J region)
- RIN2 (Ras and Rab interactor 2)
- TTC7A (tetratricopeptide repeat domain 7A)
- NOTCH1 (notch receptor 1)
- PORCN (porcupine O-acyltransferase)
- SATB2 (SATB homeobox 2)
- KIFBP (kinesin family binding protein)
- PPP1CB (protein phosphatase 1 catalytic subunit beta)
- ATP6V1E1 (ATPase H+ transporting V1 subunit E1)
- TERC (telomerase RNA component)
- SEC23A (SEC23 homolog A, COPII component)
- PDGFRB (platelet derived growth factor receptor beta)
- WDR19 (WD repeat domain 19)
- ATP6V1A (ATPase H+ transporting V1 subunit A)
- CYP4F22 (cytochrome P450 family 4 subfamily F member 22)
- HSPA9 (heat shock protein family A (Hsp70) member 9)
- B3GALT6 (beta-1,3-galactosyltransferase 6)
